Compound: NADP(+)
Organism: Homo sapiens
Source: DSigDB
Evidence: text mining of abstracts

Genes named with it (86):
- ABCA1 (ATP binding cassette subfamily A member 1): PMID 20238271, 23695225, 22886763, 23570271, 22930493, 23080369
- ACE (angiotensin I converting enzyme): PMID 24755153, 23671992, 23190689, 21270815, 19969025, 21795992
- ACKR5 (atypical chemokine receptor 5): PMID 21378157, 21378157, 23154660, 20921064, 20185287, 20577123
- AGT (angiotensinogen): PMID 24681145, 24334638, 23994555, 20010434, 22906534, 24755153
- AGTR1 (angiotensin II receptor type 1): PMID 23994555, 19935077, 20422739, 22561363, 23079082, 23761196
- AKR1B1 (aldo-keto reductase family 1 member B): PMID 22249747, 22249747, 20402658, 24402199, 21643709, 20471952
- ALB (albumin): PMID 22394615, 24316041, 22911662, 21478303, 22882945, 23878600
- ALDH1B1 (aldehyde dehydrogenase 1 family member B1): PMID 23224332, 23454351, 23454351, 23454351, 21336645, 21670692
- ATP8A2 (ATPase phospholipid transporting 8A2): PMID 20959390, 24022322, 21994945, 22165289, 24727981, 24824795
- AURKB (aurora kinase B): PMID 23295407, 23638356, 24768660, 20663588, 21978752, 23569086
- BCL2 (BCL2 apoptosis regulator): PMID 22354003, 23994555, 22384386, 23427186, 20036216, 24865768
- CASP3 (caspase 3): PMID 24790279, 22270613, 21636306, 22474074, 23648567, 23499691
- CAV3 (caveolin 3): PMID 23159066, 23941874, 23941874, 23761196, 21160609, 23472139
- CBL (Cbl proto-oncogene): PMID 20693431, 22904198, 20561028, 20561028, 22206977
- CFB (complement factor B): PMID 20154096, 24254314, 24692650, 24991233, 23893107, 24397549
- CRYZ (crystallin zeta): PMID 22696703, 22675339, 24187484, 23390006, 24316010, 24066918
- CYBA (cytochrome b-245 alpha chain): PMID 23905384, 22613645, 23755540, 22967987, 21419083, 24573492
- CYBB (cytochrome b-245 beta chain): PMID 20978475, 20040888, 21903813, 23717285, 22337127, 24681145
- CYCS (cytochrome c, somatic): PMID 21387315, 19748480, 21637292, 22808054, 20036216, 23239445
- CYGB (cytoglobin): PMID 22085411, 22347424, 20512589, 22382318, 20025819, 21442257
- CYP2B6 (cytochrome P450 family 2 subfamily B member 6): PMID 22085411, 21751364, 20025819, 22064680, 23586988, 23586997
- CYP2C8 (cytochrome P450 family 2 subfamily C member 8): PMID 23763865, 24799178, 21844365, 23671992, 21070145, 21070145
- DDR2 (discoidin domain receptor tyrosine kinase 2): PMID 23916477, 23281225, 24242893, 23893925, 20500512
- DECR1 (2,4-dienoyl-CoA reductase 1): PMID 21925475, 24003245, 24508216, 22202030, 21387315, 22085411
- DHFR (dihydrofolate reductase): PMID 22024482, 20730777, 23458706, 21544169, 21333632, 23758161
- DIANPH: PMID 21478303, 24718766, 23878600, 22270613, 23364337, 20375908
- DLD (dihydrolipoamide dehydrogenase): PMID 22459879, 20307898, 22226695, 22285727, 24944862, 24452696
- DUOX2 (dual oxidase 2): PMID 24598953, 20177432, 20177432, 23884197, 24790279, 21747283
- EDN1 (endothelin 1): PMID 22706256, 23513612, 22001745, 22001745, 23592126, 23592126
- FN1 (fibronectin 1): PMID 22483454, 24768660, 20686447, 20157172, 24220312
- GLI2 (GLI family zinc finger 2): PMID 21610570, 21436724, 24120989, 22244860, 20692795
- GLUD1 (glutamate dehydrogenase 1): PMID 22790948, 22698447, 22112266, 22519976, 24028058, 24816096
- GPX1 (glutathione peroxidase 1): PMID 23148249, 22314221, 24400382, 24066918, 21636306, 23396166
- HEBP1 (heme binding protein 1): PMID 19589199, 22489731, 24187484, 23390006, 24927148, 22001745
- HMOX1 (heme oxygenase 1): PMID 19589199, 22687537, 22139798, 22139798, 23553216, 24927148
- HSD17B6 (hydroxysteroid 17-beta dehydrogenase 6): PMID 20229035, 21464839, 19589199, 23611948, 23228551, 21476439
- ICAM1 (intercellular adhesion molecule 1): PMID 24391011, 23690670, 22783057, 22783057, 21297899, 21297899
- IDH2 (isocitrate dehydrogenase (NADP(+)) 2): PMID 21492096, 22147457, 22147457, 20560678, 21524095, 21524095
- IL10 (interleukin 10): PMID 22930493, 23322908, 23405224, 23861227, 24673410, 21979391
- IL27 (interleukin 27): PMID 22191467, 24115079, 24115079, 24003928, 24045154
- IL6 (interleukin 6): PMID 24371447, 23207252, 20561028, 22191467, 22270613, 21642501
- ING1 (inhibitor of growth family member 1): PMID 21206327, 21697731, 22561363, 20964730, 24204728, 23454539
- INS (insulin): PMID 22195989, 23282133, 21640361, 21206327, 23653442, 20659909
- IRF6 (interferon regulatory factor 6): PMID 21986851, 23000131, 23916477, 22575681, 23590311
- ISYNA1 (inositol-3-phosphate synthase 1): PMID 22121011, 22285727, 21781008, 22489731, 21921209, 22577256
- LDHA (lactate dehydrogenase A): PMID 21346271, 23350720, 20664702, 23648421, 23648421, 24991233
- LEP (leptin): PMID 20881244, 22195989, 20577124, 24585438, 21160910, 21536229
- MAPK3 (mitogen-activated protein kinase 3): PMID 21044624, 24486509, 22575681, 21697731, 20570727, 23941874
- ME3 (malic enzyme 3): PMID 24453164, 22317786, 23242919, 23228551, 23114090, 23273186
- MEOX2 (mesenchyme homeobox 2): PMID 22937798, 23600794, 24927148, 22879585, 24239235, 24294978
- MMP9 (matrix metallopeptidase 9): PMID 23807898, 23807898, 20577123, 23690670, 24673410, 21392796
- MPO (myeloperoxidase): PMID 21054493, 23346086, 22359433, 22276431, 22715431, 22101944
- NCF1 (neutrophil cytosolic factor 1): PMID 23527155, 23328631, 24276928, 21175596, 22195989, 22139798
- NCF2 (neutrophil cytosolic factor 2): PMID 23264412, 23264412, 23612646, 23203066, 24580748, 24074026
- NDUFA5 (NADH:ubiquinone oxidoreductase subunit A5): PMID 20229035, 21938400, 21643709, 25041433, 19921251, 21882037
- NFKB2 (nuclear factor kappa B subunit 2): PMID 22911662, 21943306, 23671992, 20018257, 19935077, 20422739
- NONO (non-POU domain containing octamer binding): PMID 21738670, 24984815, 20956805, 24140862, 23846495, 23846495
- NOX4 (NADPH oxidase 4): PMID 23393389, 22489731, 20010434, 20177432, 22195989, 22904198
- NR3C2 (nuclear receptor subfamily 3 group C member 2): PMID 22549451, 21177830, 20577123, 21974877, 23774812, 21220752
- OPTN (optineurin): PMID 22331410, 22696046, 20859296, 22575681, 23861227, 22244860
- PDXP (pyridoxal phosphatase): PMID 24123219, 20878669, 23198948, 24050308, 22178385, 22178385
- PGD (phosphogluconate dehydrogenase): PMID 24096100, 24096100, 24772981, 24300239, 24960084, 24599681
- PNPLA3 (patatin like domain 3, 1-acylglycerol-3-phosphate O-acyltransferase): PMID 22973892, 22195989, 22445099, 22744935, 24576329, 20847723
- POLD4 (DNA polymerase delta 4, accessory subunit): PMID 23143793, 21610570, 24191281, 21620606, 21544860, 23769121
- PON2 (paraoxonase 2): PMID 21036357, 21036357, 22236145, 22236145, 23985827
- PPIG (peptidylprolyl isomerase G): PMID 21751364, 20512589, 20025819, 21442257, 21858480
- RAC1 (Rac family small GTPase 1): PMID 20040888, 21159852, 23028658, 22139798, 22421922, 21610570
- REXO1L1P (REXO1 like 1, pseudogene): PMID 22256987, 24400382, 22384386, 21036357, 25097522, 22300951
- RGS6 (regulator of G protein signaling 6): PMID 24032678, 21206028, 20727989, 24799178, 21126600
- RHO (rhodopsin): PMID 21799464, 24039718, 22653543, 20177432, 24150756, 21636306
- ROCK1 (Rho associated coiled-coil containing protein kinase 1): PMID 23513612, 23088159, 23088159, 23130145, 23703665, 19969025
- ROS1 (ROS proto-oncogene 1, receptor tyrosine kinase): PMID 22577256, 24039718, 21175596, 23870071, 24518718, 22239725
- SIRT1 (sirtuin 1): PMID 24052229, 22284404, 22236145, 21978752, 24585438, 23703665
- SLC26A1 (solute carrier family 26 member 1): PMID 22359433, 23390006, 22445099, 21354327, 22236145, 20734248
- SLC7A1 (solute carrier family 7 member 1): PMID 22276431, 22239725, 24140059, 22699421, 22744935, 24753051
- SOD1 (superoxide dismutase 1): PMID 23300157, 22117688, 21166653, 21159284, 20505656, 20505656
- TAOK1 (TAO kinase 1): PMID 23407882, 20975550, 24107363, 21767632, 23912743
- TAS2R62P (taste 2 receptor member 62, pseudogene): PMID 24402199, 22331410, 20471952, 21585318, 20878669, 22347424
- TNF (tumor necrosis factor): PMID 21986851, 22911662, 23143793, 24066918, 20561028, 20561028
- TP53 (tumor protein p53): PMID 24518718, 20603105, 23187810, 20663588, 23941874, 23893925
- TXN (thioredoxin): PMID 22607099, 24915092, 22372715, 24374250, 22530689, 22530689
- UBL4A (ubiquitin like 4A): PMID 24841212, 21925475, 22292701, 22165289, 22713467, 22494872
- VCAM1 (vascular cell adhesion molecule 1): PMID 24391011, 21767632, 21767632, 23690670, 20692795
- VEGFA (vascular endothelial growth factor A): PMID 21799464, 22706256, 23695225, 23553216, 22561363, 20921064
- WDTC1 (WD and tetratricopeptide repeats 1): PMID 21994945, 22052482, 24203232, 20180116, 22154946, 24397549
- XDH (xanthine dehydrogenase): PMID 21643709, 21572100, 22401856, 22907303, 23952809, 20980952
